# iso-OMPA

Organism: Homo sapiens
Source: DSigDB
Evidence: text mining of abstracts

Genes named with it (2):
- AATF (apoptosis antagonizing transcription factor): PMID 22912888, 21777695, 20383595, 24407266, 23701992, 23549850
- ACHE (acetylcholinesterase (Yt blood group)): PMID 20227400, 20383595, 23632007, 20451328, 23345579, 22922167
